Organism: Mus musculus
Source: Alliance of Genome Resources curated wild-type expression
Aspect: anatomical structure
Further genes annotated only to more specific terms: 1929

Genes expressed here (6):
- Cdh11 (cadherin 11): (TS19, RNA in situ) PMID:8853994
- Cx3cr1 (C-X3-C motif chemokine receptor 1): (TS20, knock-in reporter) PMID:36753421
- Hlx (H2.0-like homeobox): (TS20, RNA in situ) PMID:24764455
- Notch2 (notch 2): (TS20, knock-in reporter) PMID:12242712; (TS19, knock-in reporter) PMID:12242712
- Tmsb4x (thymosin, beta 4, X chromosome): (TS20, RNA in situ) PMID:7739809
- Wnt3a (WNT family member 3A): (TS17, RNA in situ) PMID:10677508

Structure: brain roof plate
Identifier: EMAPA:36776
Parent terms: is a central nervous system roof plate; part of brain
Child terms with annotated genes: midbrain roof plate (1799); hindbrain roof plate (37); forebrain roof plate (162)
